NUAK1 (NUAK family kinase 1)
Homo sapiens, KEA3, The Kinase Library library

Content: substrates predicted from peptide-array kinase motifs

Predicted substrates (816):
ABCB1, ABCC2, ABI1, ABI2, ABL2, ABLIM1, ABR, ACACB, ADD1, ADD2, ADD3, ADGRL2, ADNP, ADRA1A, AFF2, AGAP1, AGO2, AHCTF1, AHNAK, AHNAK2, AHR, AJM1, AKAP12, AKAP5, AKAP8,
ALDH1A3, AMOTL1, AMPH, ANKRD27, APBA2, APBB2, APC, APC2, APOBEC3B, ARAP2, ARAP3, ARFGEF1, ARHGAP15, ARHGAP19, ARHGAP21, ARHGAP22, ARHGAP23, ARHGAP26, ARHGAP29, ARHGAP45, ARHGAP6, ARHGEF17, ARHGEF2, ARHGEF28, ARHGEF7,
ARID5B, ARK2N, ARX, ATAD2, ATF1, ATOSB, ATP10B, ATP1B4, ATP2B1, ATP5F1C, AURKB, BAHD1, BAIAP2L2, BAZ2B, BCAS3, BCCIP, BCOR, BCR, BDP1, BICC1, BIN1, BLTP1, BLTP2, BLTP3A, BMPER,
BMX, BNIP3, BOD1L1, BRCA2, BRD1, C2CD2, C2CD5, CABLES2, CACNA1G, CAD, CALCOCO1, CAMKK1, CAMKK2, CAMSAP1, CAMSAP2, CAND1, CAPN1, CARD11, CARS1, CASP9, CAVIN2, CCDC88A, CCDC88B, CCDC88C, CCDC91,
CCNY, CCSER2, CCT3, CD22, CD244, CDC25C, CDC26, CDC27, CDCA2, CDK17, CDKN1A, CDR2, CENPL, CENPQ, CEP131, CEP135, CEP170, CEP170B, CEP57, CERT1, CFTR, CGN, CHAF1A, CHD1, CHD8,
CHERP, CHRM1, CIAPIN1, CIBAR1, CIT, CIZ1, CLASP1, CLIP1, CLK3, COG3, COPB1, CORO1C, CPSF4, CRACDL, CREB1, CREBBP, CRK, CTDSPL2, CTTNBP2, CUL4A, CUL7, CUX1, CXXC5, CYLD, CYP1B1,
DAB2IP, DAP3, DAPK1, DAPP1, DBNL, DDX20, DDX39A, DDX3X, DEF6, DELE1, DENND3, DENND4A, DFFA, DGKZ, DHX15, DHX36, DISP2, DLC1, DLGAP1, DLGAP4, DMXL1, DNAJA3, DNAJC2, DNAJC21, DNPH1,
DOCK11, DOCK7, DOK3, DONSON, DOP1A, DPH7, DRD3, DST, DTX1, DUOX1, DUSP7, DUSP9, DVL3, E2F7, EDNRA, EEIG2, EEPD1, EGFR, EGR1, EIF3D, EIF4G1, EIF4G2, EIF4G3, ENAH, ENDOG,
EP300, EPB41L2, EPB41L4A, EPN2, EPPK1, EPS8, ERBB3, ERBIN, ERRFI1, ESYT2, ETS1, EXOC1, EXOC2, EXOC3L4, EXOC7, EXPH5, FADD, FAM171B, FAM199X, FAM219A, FAM53B, FAM91A1, FARP2, FASN, FCHO2,
FCMR, FGA, FGD1, FGD6, FGF1, FH, FHOD1, FLNA, FLNC, FNDC3B, FNIP1, FOXK2, FOXN2, FOXO1, FRMD6, FRMD8, FRYL, GABRB1, GABRB3, GALNT2, GART, GATA6, GEM, GEMIN2, GFPT1,
GGA2, GGCT, GIT2, GLI1, GMIP, GOLGA1, GPI, GPR174, GRIN2A, GRIN2B, GRIPAP1, GRK4, GTSE1, GYS1, HCN1, HECTD1, HECTD4, HECW2, HIPK1, HIVEP1, HIVEP2, HMGCR, HNF4A, HNRNPU, HOXB6,
HRH1, HTR2A, ICE1, IKZF1, IL16, IL9R, ILK, INCENP, INVS, IQCE, IRAK3, IRF2BP1, IRF2BPL, IRS1, IRS2, ISCU, ISYNA1, ITGB3BP, ITPRID2, ITSN2, JAKMIP1, JAKMIP2, JAKMIP3, JPH2, JRK,
KANK1, KCNA5, KCNB2, KCNJ16, KCNK2, KCNK3, KCNK9, KCNN3, KCTD20, KDM5C, KIAA1210, KIAA1217, KIAA1614, KIDINS220, KIF13A, KIF14, KIF1A, KIF1C, KIF23, KIF27, KIF7, KIFC1, KLC2, KLC3, KLC4,
KMT2A, KMT2D, KPNA3, KPNA6, KRAS, LARP1, LARP4B, LATS1, LATS2, LCK, LIMD2, LIMK2, LMNA, LMNB1, LMO7, LNX1, LOXL2, LRCH4, LRFN1, LRRC4C, LRRFIP2, LYL1, LYSMD1, LYSMD3, LYSMD4,
LYST, MACF1, MADD, MAGI1, MAP1LC3C, MAP3K2, MAP3K20, MAP3K3, MAP3K7, MAP3K9, MAP4K3, MAP7D1, MAPKAP1, MAPKBP1, MARCHF7, MAST2, MAST3, MAST4, MATR3, MB21D2, MCOLN2, MCPH1, MCTP2, MDC1, MEFV,
MEX3A, MEX3C, MFF, MGLL, MID1, MID2, MIIP, MISP, MKI67, MKNK1, MLIP, MLLT10, MLPH, MMP1, MPRIP, MRPL17, MRTFA, MS4A1, MSH2, MTCL2, MTFR1L, MTMR10, MTMR12, MTMR3, MTMR4,
MTUS1, MYH7, MYO18A, MYOF, MYOM2, MYOM3, MYRIP, MZT2A, MZT2B, NADK, NAV1, NAV2, NAV3, NCAPD3, NCAPH, NCAPH2, NCF1, NCOA6, NCOR2, NCSTN, NEB, NECTIN4, NEK11, NEK3, NET1,
NEU3, NFATC1, NFE2L2, NIPBL, NLRP3, NOP2, NOP58, NOSIP, NOTCH2, NR2C2, NR3C1, NRSN2, NSFL1C, NSMCE4A, NUFIP2, NUMB, NUMBL, NUP98, OAS2, ORC1, OSBPL10, OSBPL11, OSBPL6, P2RY2, PABIR1,
PABIR2, PAGE2, PAK1, PAK6, PALM2AKAP2, PARN, PARP14, PCDH12, PCTP, PDCD4, PDE11A, PDE3B, PDE7B, PDZD2, PDZD7, PEBP1, PELI1, PEX1, PEX3, PFAS, PFKFB2, PFKFB3, PFKM, PHIP, PHKA1,
PHKA2, PHLDB2, PHLPP2, PI4KB, PIEZO1, PIGB, PIK3AP1, PIK3R1, PIK3R4, PIK3R5, PIKFYVE, PIP5K1A, PIP5K1B, PITPNM2, PITPNM3, PKP1, PKP3, PLA2G4C, PLCD3, PLEKHA2, PLEKHA4, PLEKHA5, PLEKHA6, PLEKHG1, PLEKHG3,
PLEKHO2, PLK1, POM121, POM121C, PPARGC1A, PPFIBP1, PPFIBP2, PPHLN1, PPM1H, PPP1R12A, PPP1R12B, PPP1R12C, PPP1R3D, PPP1R3E, PPP1R3G, PPP1R8, PPP2R5A, PPP4R4, PRAG1, PRAM1, PRC1, PRDM2, PREP, PRICKLE2, PRKAR1B,
PRKCQ, PRKD1, PRKD3, PRKDC, PRM2, PROB1, PRR12, PRR5, PSMC5, PTPN11, PTPN12, PTPN22, PTPRA, PTPRN2, PXK, PYGO2, R3HDM1, RAB11FIP1, RAB11FIP5, RAB18, RAB3GAP1, RAB3IP, RAB5A, RAB5C, RABEP1,
RACGAP1, RALBP1, RALGAPA1, RALY, RANBP1, RANBP2, RAP1A, RAP1B, RAPGEF1, RAPGEF2, RAPH1, RARA, RARG, RASAL2, RASD1, RASSF1, RBBP6, RBM15, RBM28, RBM6, RBM7, RCSD1, RELCH, REM2, REV3L,
RFX7, RGPD1, RGPD2, RGPD3, RGPD4, RGPD5, RGPD6, RGPD8, RGS18, RGS3, RHPN2, RIC1, RIF1, RIMS1, RIMS2, RIMS3, RIPK2, RIPK4, RIPOR2, RND3, RNF169, ROBO1, RPAP3, RPH3A, RPL13,
RPL13A, RPL27A, RPL3, RPL37A, RPRD2, RPS28, RPS9, RPTOR, RRAD, RREB1, RRP1B, RSBN1, RSF1, RSRC1, RUNDC3A, RUNX1, RUNX2, RUNX3, S100PBP, SACK1B, SACK1H, SAMSN1, SARM1, SASH3, SAV1,
SAXO6, SBNO1, SCCPDH, SCEL, SCLT1, SCN5A, SCN8A, SELENON, SEMA6A, SENP2, SENP7, SEPTIN7, SERPINB1, SETMAR, SF1, SGPL1, SGSM1, SH2B3, SH3BP2, SH3PXD2A, SHANK1, SHANK2, SHANK3, SHC1, SHROOM3,
SHROOM4, SIPA1L1, SIRT1, SLC18B1, SLC20A1, SLC20A2, SLC24A2, SLC45A4, SLC4A2, SLC4A4, SLC7A2, SLC9A1, SLFN11, SLITRK6, SMARCA2, SMC5, SMTN, SMTNL2, SNIP1, SNTB2, SON, SOWAHB, SOX9, SP140, SPAG5,
SPAG9, SPAST, SPATA18, SPATS2, SPECC1, SPEN, SPG11, SPHK2, SPIRE2, SRGAP1, SRGAP2, SRRM2, SRSF1, SRSF10, SRSF2, SRSF6, SSB, SSH1, SSH2, SSH3, STAC2, STAR, STARD13, STARD8, STAT2,
STK39, STX12, STXBP5, SUCO, SYK, SYNE2, SYNJ1, SYNJ2BP, SYNJ2BP-COX16, SYNM, SYNPO, SYTL2, TAB2, TACC2, TAF15, TAGLN2, TAOK1, TASOR, TASOR2, TATDN2, TBC1D13, TBC1D14, TBC1D22B, TBC1D25, TBC1D4,
TCF20, TDRP, TENT4B, TERT, TFAP2A, TH, THOC2, TIAM1, TIMELESS, TIPE2, TJP2, TJP3, TLK1, TLN1, TMC6, TMCC3, TMEM200A, TMEM201, TMEM214, TMEM9B, TNFRSF10A, TNIK, TNS1, TOPORS, TOR4A,
TP53BP1, TP53BP2, TP53I11, TPCN1, TPPP, TRA2A, TRA2B, TRAK1, TRAK2, TRAPPC10, TRAPPC14, TRIM17, TRIM65, TRIP10, TRIP12, TRPM2, TRPS1, TRPV1, TRPV5, TSC1, TTK, TTN, UBA1, UBAP1, UBE2O,
UBR5, ULK1, UNK, USP10, USP13, USP21, USP31, USP34, USP40, UTP20, UVSSA, VASP, VGLL4, VIPAS39, VIPR2, VPS50, VTI1B, WDR44, WNK1, WNK4, XAF1, XIRP1, XIRP2, YJU2B, YLPM1,
ZBTB44, ZC3H13, ZC3H14, ZCCHC17, ZDHHC5, ZFP36L2, ZFYVE9, ZNF185, ZNF462, ZNF609, ZNF639, ZNF84, ZNRF2, ZRANB1, ZRSR2, ZZEF1
